autosomal recessive intellectual developmental disorder 41
Homo sapiens, Rat Genome Database disease ontology annotations

An autosomal recessive intellectual developmental disorder that has material basis in homozygous or compound heterozygous mutation in the KPTN gene on chromosome 19q13.

Identifier: DOID:0081206
Synonyms: KPTN-RELATED CONDITION; KPTN-RELATED DISORDERS; MACROCEPHALY-DEVELOPMENTAL DELAY SYNDROME; mental retardation, autosomal recessive 41; MRT41
Parent terms: is a autosomal recessive intellectual developmental disorder
Evidence codes: IAGP association of genotype and phenotype; ISS sequence or structural similarity

Genes annotated directly (4):
- SCAMP5 (secretory carrier membrane protein 5): IAGP from ClinVar PMID:25741868
- KPTN (kaptin, actin binding protein): IAGP from ClinVar; IAGP from OMIM; IAGP from ClinVar PMID:16199547; 5 more
- RAB5C (RAB5C, member RAS oncogene family): IAGP from ClinVar PMID:25741868
- PPP2R5C (protein phosphatase 2 regulatory subunit B'gamma): IAGP from ClinVar PMID:25741868
